Organism: Mus musculus
Source: Alliance of Genome Resources disease annotations
Evidence codes: IEA electronic annotation

Associated genes (1):
- Mag (myelin-associated glycoprotein): implicated via orthology, IEA based on MAG (Hsa)

Disease: hereditary spastic paraplegia 75
A hereditary spastic paraplegia that has material basis in mutation in the MAG gene on chromosome 19q13.
Identifier: DOID:0110820
Synonyms: autosomal recessive spastic paraplegia 75; autosomal recessive spastic paraplegia type 75; SPG75
Parent terms: is a autosomal recessive disease; is a cognitive disorder; is a hereditary spastic paraplegia
